Organism: Homo sapiens
Source: DisGeNET, all sources
Class: Disease or Syndrome

Score 0.3 or more (1):
- RPE65 (retinoid isomerohydrolase RPE65)

Score 0.1 to 0.3 (28):
- BBS1 (Bardet-Biedl syndrome 1)
- BBS2 (Bardet-Biedl syndrome 2)
- CNGA1 (cyclic nucleotide gated channel subunit alpha 1)
- CNGA3 (cyclic nucleotide gated channel subunit alpha 3)
- MVK (mevalonate kinase)
- NAGLU (N-acetyl-alpha-glucosaminidase)
- PPT1 (palmitoyl-protein thioesterase 1)
- RHO (rhodopsin)
- TUB (TUB bipartite transcription factor)
- USH2A (usherin)
- CLRN1 (clarin 1)
- ALMS1 (ALMS1 centrosome and basal body associated protein)
- IFT140 (intraflagellar transport 140)
- KIAA0586 (KIAA0586)
- PHF3 (PHD finger protein 3)
- ABHD12 (abhydrolase domain containing 12, lysophospholipase)
- SCAPER (S-phase cyclin A associated protein in the ER)
- PIGX (phosphatidylinositol glycan anchor biosynthesis class X)
- RPGRIP1 (RPGR interacting protein 1)
- PCDH15 (protocadherin related 15)
- CEP19 (centrosomal protein 19)
- TBCK (TBC1 domain containing kinase)
- CLRN1-AS1 (CLRN1 antisense RNA 1)
- USH1G (USH1 protein network component sans)
- NIPAL1 (NIPA like domain containing 1)
- ZDHHC24 (zDHHC palmitoyltransferase 24)
- EYS (EGF-like photoreceptor maintenance factor)
- PCARE (photoreceptor cilium actin regulator)

Disease: obsolete Rod-cone dystrophy
UMLS: C4072872
